Organism: Homo sapiens
Source: Harmonizome dataset GO Molecular Function Annotations
Set type: molecular function
Association: gene-molecular function associations from curated gene annotations
Measurement: association by literature curation

Genes (9):
- IGFBP2 (insulin like growth factor binding protein 2)
- ITGAV (integrin subunit alpha V)
- IGFBP4 (insulin like growth factor binding protein 4)
- IGF1R (insulin like growth factor 1 receptor)
- IGFBP5 (insulin like growth factor binding protein 5)
- INSR (insulin receptor)
- IGFBP6 (insulin like growth factor binding protein 6)
- IGFBP1 (insulin like growth factor binding protein 1)
- IGFBP3 (insulin like growth factor binding protein 3)

Set: insulin-like growth factor i binding
Interacting selectively and non-covalently with insulin-like growth factor I. (Gene Ontology, GO_0031994)
Link: http://amigo.geneontology.org/amigo/term/GO:0031994
